Organism: Dictyostelium discoideum
Source: Gene Ontology annotations
Aspect: molecular function
Evidence codes: IBA biological aspect of ancestor; ISS sequence or structural similarity

Genes annotated directly (5):
- DDB_G0294290 (xeroderma pigmentosum group G family protein): enables, IBA
- ercc1 (DNA excision repair protein 1): enables, ISS
- ercc4 (DNA excision repair protein 4): enables, ISS
- mre11 (3'-5' exonuclease): enables, IBA
- rad50 (DNA recombination/repair protein): contributes to, ISS

GO term: single-stranded DNA endonuclease activity
Catalysis of the hydrolysis of ester linkages within a single-stranded deoxyribonucleic acid molecule by creating internal breaks.
Identifier: GO:0000014
Synonyms: single-stranded DNA endodeoxyribonuclease activity
Parent terms: is a DNA endonuclease activity; is a hydrolase activity, acting on ester bonds
Child terms with annotated genes: 3' overhang single-stranded DNA endonuclease activity (1)
